Cell type: Rheaume et al.Nat Commun.26, Retina
Species: Mus musculus
Database: CellMarker 2.0
Cell Ontology: CL:0000740
Papers: Single cell transcriptome profiling of retinal ganglion cells identifies cellular subtypes. Nature communications 2018 (PMID 30018341)
Tissue: Retina
Condition: normal

Marker genes (1):
- Eya2 (EYA transcriptional coactivator and phosphatase 2): single-cell sequencing (PMID 30018341)
